DNA replication origin binding
Escherichia coli K-12, Gene Ontology annotations

Binding to a DNA replication origin, a unique DNA sequence of a replicon at which DNA replication is initiated and proceeds bidirectionally or unidirectionally.

Identifier: GO:0003688
Parent terms: is a sequence-specific double-stranded DNA binding
Aspect: molecular function
Evidence codes: IBA biological aspect of ancestor; IDA direct assay; IEA electronic annotation; IMP mutant phenotype

Genes annotated directly (4):
- dnaA (chromosomal replication initiator protein DnaA): enables, IMP PMID:19833870; IEA; IBA
- dnaC (DNA replication protein DnaC): enables, IBA
- seqA (negative modulator of initiation of replication): enables, IDA PMID:7664748
- ydaV (putative ATP-binding protein YdaV): enables, IBA

Complexes and other annotated entities (6):
- Regulatory inactivation of dnaA (RIDA) complex: enables, IDA PMID:21708944
- dnaA-dps DNA replication initiation inhibitory complex: enables, IDA PMID:18284581
- DnaA-L2 DNA replication initiation inhibitory complex: enables, IDA PMID:21288885
- dnaA oligomeric complex: enables, IDA PMID:19833870
- DnaA-HU complex, variant hupAB: enables, IDA PMID:10551881
- DnaA-HU complex, variant hupA: enables, IDA PMID:10551881
